Organism: Mus musculus
Source: Gene Ontology annotations
Aspect: molecular function
Evidence codes: IEA electronic annotation; ISO sequence orthology; ISS sequence or structural similarity

Genes annotated directly (2):
- Parp2 (poly (ADP-ribose) polymerase family, member 2): enables, ISS; IEA; ISO
- Parp1 (poly (ADP-ribose) polymerase family, member 1): enables, ISS; IEA; ISO

GO term: NAD+-protein-serine ADP-ribosyltransferase activity
Catalysis of the reaction: L-seryl-[protein] + NAD+ = H+ + nicotinamide + O-(ADP-D-ribosyl)-L-seryl-[protein].
Identifier: GO:0140805
Parent terms: is a NAD+-protein mono-ADP-ribosyltransferase activity
Child terms with annotated genes: NAD+-histone H2BS6 serine ADP-ribosyltransferase activity (1); NAD+-histone H3S10 serine ADP-ribosyltransferase activity (1)
